Gene set: Deadenylation-dependent mRNA decay
Species: Homo sapiens
Database: Enrichr library BioPlanet 2019
Set type: genes taking part in a curated pathway
Resource: https://tripod.nih.gov/bioplanet/

Genes (49):
EIF4A1, CNOT11, DCP1B, CNOT3, CNOT2, EIF4G1, EXOSC7, PAIP1, PABPC1, DDX6, EXOSC8, CNOT6L, EIF4B, PATL1, EDC3, CNOT7, EXOSC4, LSM3, EXOSC5, CNOT12, PAN2, LSM1, EIF4A3, CNOT10, CNOT1,
EXOSC1, LSM5, CNOT8, EIF4A2, LSM4, PARN, LSM2, EXOSC2, PAN3, DCPS, EXOSC9, EDC4, CNOT9, LSM6, EXOSC3, LSM7, EXOSC6, XRN1, DIS3, DCP1A, CNOT6, EIF4E, DCP2, CNOT4
